# T-tubule organization

Organism: Caenorhabditis elegans
Source: Gene Ontology annotations
Aspect: biological process
Evidence codes: IBA biological aspect of ancestor

A process that is carried out at the cellular level that results in the assembly, arrangement of constituent parts, or disassembly of the T-tubule. A T-tubule is an invagination of the plasma membrane of a muscle cell that extends inward from the cell surface around each myofibril.

Genes annotated directly (1):
- fer-1 (C2 domain-containing protein;Sperm vesicle fusion protein fer-1): involved in, IBA

Identifier: GO:0033292
Synonyms: T-tubule organisation; transverse tubule organization
Parent terms: is a membrane organization; part of plasma membrane organization; part of muscle cell development
